chr14 115043671 115044506
Mus musculus, miEAA, miRBase Cluster precursor

microRNAs (6):
mmu-mir-18a, mmu-mir-20a, mmu-mir-92a-1, mmu-mir-19b-1, mmu-mir-19a, mmu-mir-17
